Organism: Homo sapiens
Source: Enrichr library Rare Diseases GeneRIF ARCHS4 Predictions
Set type: genes associated with a disease
Resource: https://www.ncbi.nlm.nih.gov/gene/about-generif

Genes (200):
NIPAL4 NCF1C RHOG RPS6KA1 TNIP1 EMILIN2 ADA2 CD4 GCH1 IL6R FFAR3 SRC PIM3 NOD2 TNFRSF1B HLA-B SIGLEC1 FCGRT CCRL2 STX11 PFKFB3 MYO9B TMEM127 SOCS1 MPEG1
RAB7B NFKB2 CCL3L3 CTSS SQOR C3AR1 GRN IFNGR2 HELZ2 CD40 SLC7A7 IFI30 IRAK2 PLEKHO1 ACOD1 MAN2B1 CTSZ RIN3 AOAH IRF1 TNFSF13 HK3 CSF1R OSCAR STXBP2
FTL HCLS1 TAP1 FLVCR2 CEBPB SLC43A2 ADAM8 PRKCD SIRPA NCF2 CCL3 NCF1B TCIRG1 IRF5 SIGLEC9 ARAP1 LGALS9 TRAF1 NFKB1 NEURL3 PILRA LILRB2 IL27 MGAT1 MMP19
SOCS3 EHD1 ITGAM GRAMD1A PTAFR LAPTM5 TICAM1 ARRB2 CTSH MSC NPL AQP9 DHX58 SOD2 VASP C1QC HCK TLR8 ELF4 CLEC4E SPHK1 LILRB5 LYN CXCL16 TLR4
TNFAIP2 RELB CYBB IL10 IL1B APOBR CREG1 AP5B1 TLR2 SUSD6 SLC15A3 LCP2 LILRB1 IL10RA WAS LRRC25 PLEKHO2 GMIP KCNQ1 OASL ZC3H12A LILRB4 MYO1G TRIM25 LILRB3
CD274 LILRA6 MX2 CASP5 TYROBP PIK3AP1 RNF19B CCR1 UNC93B1 IL15RA MYD88 IFIH1 LACTB IFI35 C1QA LILRA3 TOM1 CD86 TYMP THEMIS2 PLBD1 VAV1 TBXAS1 BCL3 CD163
PTGS2 CD14 ARHGAP27 C5AR1 PIK3R5 CCR5 IL1RN LITAF IER3 SLAMF7 IL17RA FCER1G NINJ1 SLC2A6 TNFRSF14 FOSL2 PSAP NCF1 SLAMF1 FGR HLA-A FMNL1 RASSF5 COXFA4L3 CFP
ACSL1 GBP2 CD68 ITGAX KMO EFHD2 HLA-E GPR132 SBNO2 CD53 ADORA2A CYTH4 TNFAIP8 SECTM1 AIF1 MOB3C CXCL3 ADGRE2 NFKBIE MAFB SPI1 ICAM1 GPR84 AMPD3 PLAUR

Gene list: Collagenous colitis
